# glutamate synthase (NADH) activity

Organism: Candida tropicalis MYA-3404
Source: Gene Ontology annotations
Aspect: molecular function
Evidence codes: IEA electronic annotation

Catalysis of the reaction: 2 L-glutamate + NAD+ = 2-oxoglutarate + L-glutamine + H+ + NADH.

Genes annotated directly (1):
- GLT1 (glutamate synthase (NADH)): enables, IEA

Identifier: GO:0016040
Parent terms: is a glutamate synthase activity
